Organism: Homo sapiens
Source: Probes & Drugs

Targets (50):
- AKR1B1 (aldo-keto reductase family 1 member B): biochemical pActivity 6.5
- ALOX5 (arachidonate 5-lipoxygenase): cellular pActivity 4.46
- APP (amyloid beta precursor protein): biochemical pActivity 4.71
- AVPR1A (arginine vasopressin receptor 1A): biochemical pActivity 4.11
- BACE1 (beta-secretase 1): biochemical pActivity 4.38
- BLM (BLM RecQ like helicase): biochemical pActivity 4.3
- CHRNA7 (cholinergic receptor nicotinic alpha 7 subunit): biochemical pActivity 4.94
- CYP19A1 (cytochrome P450 family 19 subfamily A member 1): biochemical pActivity 5.48
- CYP2C19 (cytochrome P450 family 2 subfamily C member 19): biochemical pActivity 5.4
- CYP2C9 (cytochrome P450 family 2 subfamily C member 9): biochemical pActivity 5.1
- CYP3A4 (cytochrome P450 family 3 subfamily A member 4): biochemical pActivity 5.2
- DAPK1 (death associated protein kinase 1): biochemical pActivity 5.61
- DRD1 (dopamine receptor D1): biochemical pActivity 4.16
- DRD3 (dopamine receptor D3): biochemical pActivity 4.21
- ESR1 (estrogen receptor 1): cellular pActivity 5.73
- ESR2 (estrogen receptor 2): cellular pActivity 6.57
- FLT3 (fms related receptor tyrosine kinase 3): biochemical pActivity 4.76
- GBA1 (glucosylceramidase beta 1): biochemical pActivity 5.15
- GMNN (geminin DNA replication inhibitor): biochemical pActivity 4.8
- HPGD (15-hydroxyprostaglandin dehydrogenase): biochemical pActivity 4.55
- HSD17B1 (hydroxysteroid 17-beta dehydrogenase 1): biochemical pActivity 5.55
- HSD17B2 (hydroxysteroid 17-beta dehydrogenase 2): biochemical pActivity 6.44
- KMT2A (lysine methyltransferase 2A): biochemical pActivity 4.85
- LMNA (lamin A/C): biochemical pActivity 5.05
- MAOA (monoamine oxidase A): biochemical pActivity 4.81
- MAOB (monoamine oxidase B): biochemical pActivity 4.33
- MAPT (microtubule associated protein tau): biochemical pActivity 5.0
- MEN1 (menin 1): biochemical pActivity 4.85
- MMP1 (matrix metallopeptidase 1): cellular pActivity 7.8
- MMP13 (matrix metallopeptidase 13): cellular pActivity 7.85
- MMP2 (matrix metallopeptidase 2): cellular pActivity 8.0
- MMP3 (matrix metallopeptidase 3): cellular pActivity 7.09
- MMP7 (matrix metallopeptidase 7): cellular pActivity 8.1
- MMP9 (matrix metallopeptidase 9): cellular pActivity 8.0
- MTOR (mechanistic target of rapamycin kinase): cellular pActivity 4.58
- NFKB1 (nuclear factor kappa B subunit 1): cellular pActivity 4.5
- NFKB2 (nuclear factor kappa B subunit 2): cellular pActivity 4.5
- NFO: biochemical pActivity 6.2
- NLRP3 (NLR family pyrin domain containing 3): cellular pActivity 5.4
- NPSR1 (neuropeptide S receptor 1): biochemical pActivity 4.5
- P4HB (prolyl 4-hydroxylase subunit beta): cellular pActivity 4.44
- PMP22 (peripheral myelin protein 22): biochemical pActivity 4.82
- PSMB5 (proteasome 20S subunit beta 5): biochemical pActivity 5.31
- PTGS1 (prostaglandin-endoperoxide synthase 1): cellular pActivity 4.46
- PTGS2 (prostaglandin-endoperoxide synthase 2): cellular pActivity 4.46
- RELA (RELA proto-oncogene, NF-kB subunit): cellular pActivity 4.5
- RORC (RAR related orphan receptor C): biochemical pActivity 4.97
- SIRT1 (sirtuin 1): biochemical pActivity 4.76
- TDP1 (tyrosyl-DNA phosphodiesterase 1): biochemical pActivity 4.26
- XDH (xanthine dehydrogenase): biochemical pActivity 4.33

Compound: ISOLIQUIRITIGENIN
